Organism: Homo sapiens
Source: Enrichr library lncHUB lncRNA Co-Expression
Set type: genes whose expression correlates most with the named gene across public RNA-seq samples
Resource: https://amp.pharm.mssm.edu/lnchub/

Genes (100):
ABCC10, ABCD1, ADAMTSL5, ADGRE5, AP2A1, AP3D1, AP5B1, APBA3, ARHGEF18, ATG2A, ATXN2L, C11orf24, CACTIN, CAPN15, CCDC18, CHAF1A, CLSPN, CLUH, COLGALT1, CSNK1G2, DENND4B, DEPDC5, DGKQ, DHX37, DIAPH1,
DNM2, DOT1L, DPP9, ELF4, FBXL18, GATAD2A, GMIP, GNL3L, HASPIN, HCFC1, HDAC10, HECTD3, HELZ2, HSD3B7, INCENP, INF2, KHSRP, KLF16, LBX2, MAN2B1, MAP3K11, MED15, MFSD12, MGAT4B, MLKL,
MNT, MYD88, MYO18A, MYO19, MYO9B, NAGPA, NBEAL2, NCLN, NDOR1, NLRC5, NOM1, PATL1, PHRF1, PIEZO1, PLEC, PLOD3, POLG, POTEE, PPP6R1, PPRC1, PTBP1, RANBP10, REXO1, RHBDF2, RNF126,
RNPEPL1, RPS6KA4, RREB1, RTEL1, SBNO2, SCLY, SLC17A9, SLC25A43, SLC35C1, SLC38A12, SLX4, SMURF1, SP140L, STAT6, STK10, TAF4, TBC1D31, TEKTIP1, TICAM1, TTC31, WDR81, ZBTB7A, ZNF526, ZNF598, ZSCAN22

Gene set: DPP9-AS1
